microRNA set: DNAJB4
Species: Homo sapiens
Database: miEAA, miRTarBase mature

microRNAs (99):
- hsa-miR-1284
- hsa-miR-135b-3p
- hsa-miR-520e-3p
- hsa-miR-619-5p
- hsa-miR-4423-5p
- hsa-miR-302b-3p
- hsa-miR-31-3p
- hsa-miR-150-5p
- hsa-miR-302a-3p
- hsa-miR-520d-3p
- hsa-miR-17-5p
- hsa-miR-7-1-3p
- hsa-miR-3674
- hsa-miR-103a-3p
- hsa-miR-148b-3p
- hsa-miR-512-3p
- hsa-miR-7-2-3p
- hsa-miR-924
- hsa-miR-302c-3p
- hsa-miR-20a-5p
- hsa-miR-7107-5p
- hsa-miR-4781-3p
- hsa-miR-1206
- hsa-miR-365b-3p
- hsa-miR-877-5p
- hsa-miR-4729
- hsa-miR-106b-5p
- hsa-miR-26b-5p
- hsa-miR-3125
- hsa-miR-4666a-5p
- hsa-miR-20b-5p
- hsa-miR-183-3p
- hsa-miR-186-3p
- hsa-miR-3121-5p
- hsa-miR-431-5p
- hsa-miR-520g-3p
- hsa-miR-4524a-3p
- hsa-miR-6514-5p
- hsa-miR-224-3p
- hsa-miR-520b-3p
- hsa-miR-520c-3p
- hsa-miR-744-3p
- hsa-miR-93-5p
- hsa-miR-302e
- hsa-miR-3973
- hsa-miR-6778-3p
- hsa-miR-6506-5p
- hsa-miR-3198
- hsa-miR-548n
- hsa-miR-1289
- hsa-miR-6878-3p
- hsa-miR-522-3p
- hsa-miR-192-5p
- hsa-miR-4641
- hsa-miR-3976
- hsa-miR-4294
- hsa-miR-577
- hsa-miR-106a-5p
- hsa-miR-4731-5p
- hsa-miR-1255a
- hsa-miR-302d-3p
- hsa-miR-7845-5p
- hsa-miR-526b-3p
- hsa-miR-4309
- hsa-miR-6747-3p
- hsa-miR-7156-3p
- hsa-miR-5089-5p
- hsa-miR-6504-3p
- hsa-miR-1255b-5p
- hsa-miR-372-3p
- hsa-miR-7151-3p
- hsa-miR-142-3p
- hsa-miR-7853-5p
- hsa-miR-30a-5p
- hsa-miR-148a-3p
- hsa-miR-16-5p
- hsa-miR-15b-3p
- hsa-miR-4757-5p
- hsa-miR-5589-5p
- hsa-miR-520h
- hsa-miR-519d-3p
- hsa-miR-105-5p
- hsa-miR-4694-3p
- hsa-miR-6501-5p
- hsa-miR-6859-5p
- hsa-miR-1234-3p
- hsa-miR-520a-3p
- hsa-miR-212-5p
- hsa-miR-4312
- hsa-miR-215-5p
- hsa-miR-586
- hsa-miR-4438
- hsa-miR-6744-3p
- hsa-miR-373-3p
- hsa-miR-3916
- hsa-miR-4802-3p
- hsa-miR-6516-3p
- hsa-miR-5696
- hsa-miR-365a-3p
